GO term: box H/ACA sno(s)RNA 3'-end processing
Species: Schizosaccharomyces pombe
Database: Gene Ontology annotations
Description: Any process involved in forming the mature 3' end of a box H/ACA RNA molecule.
Identifier: GO:0000495
Synonyms: box H/ACA RNA 3' end processing
Parent terms: is a sno(s)RNA 3'-end processing; is a box H/ACA sno(s)RNA processing
Aspect: biological process
Evidence codes: IBA biological aspect of ancestor

Genes annotated directly (1):
- cbf5 (pseudouridylate synthase Cbf5): involved in, IBA
